Organism: Sus scrofa
Source: Gene Ontology annotations
Aspect: biological process
Evidence codes: IBA biological aspect of ancestor; IEA electronic annotation

Genes annotated directly (4):
- OTC (ornithine transcarbamylase): involved in, IBA
- NAGS (N-acetylglutamate synthase): involved in, IEA; IBA
- ASS1 (argininosuccinate synthase 1): involved in, IEA; IBA
- ASL (argininosuccinate lyase): involved in, IEA; IBA

GO term: L-arginine biosynthetic process
The chemical reactions and pathways resulting in the formation of arginine, 2-amino-5-(carbamimidamido)pentanoic acid.
Identifier: GO:0006526
Synonyms: arginine anabolism; arginine biosynthesis; arginine formation; arginine synthesis
Parent terms: is a arginine metabolic process; is a glutamate family amino acid biosynthetic process
